Organism: Drosophila melanogaster
Source: FlyEnrichr library GO Biological Process GeneRIF Predicted zscore
Set type: genes predicted for the term from their co-expression with genes already linked to it

Genes (120):
- 5-HT1A (5-hydroxytryptamine (serotonin) receptor 1A)
- 5-HT2B (5-hydroxytryptamine (serotonin) receptor 2B)
- Ace (Acetylcholine esterase)
- Actbeta (Activin-beta)
- Alk (Anaplastic lymphoma kinase)
- Aplip1 (APPL-interacting protein 1)
- Appl (beta amyloid protein precursor-like)
- Arr2 (Arrestin 2)
- bchs (blue cheese)
- bdl (borderless)
- beta-Spec (beta Spectrin)
- boss (bride of sevenless)
- brp (bruchpilot)
- Ca-alpha1D (Ca[2+]-channel protein alpha[[1]] subunit D)
- Cadps (Calcium-dependent secretion activator)
- CaMKII (Calcium/calmodulin-dependent protein kinase II)
- CASK (CASK)
- Cds (CDP-diacylglycerol synthase)
- cmpy (crimpy)
- comt (comatose)
- Cow (Carrier of Wingless)
- cpx (complexin)
- csw (corkscrew)
- Culd (CUB and LDLa domain)
- Dab (Disabled)
- Dfd (Deformed)
- dnr1 (defense repressor 1)
- DopEcR (Dopamine/Ecdysteroid receptor)
- Dscam2 (Down syndrome cell adhesion molecule 2)
- elav (embryonic lethal abnormal vision)
- EndoA (Endophilin A)
- eys (eyes shut)
- Fbxl4 (F box and leucine-rich-repeat gene 4)
- Fife (fife)
- fred (friend of echinoid)
- futsch (futsch)
- fwe (flower)
- Galphao (G protein alpha subunit o)
- Galphaq (G protein alpha subunit q)
- Gfrl (Glial cell line-derived neurotrophic family receptor-like)
- Ggamma1 (G protein gamma subunit 1)
- GluClalpha (Glutamate-gated chloride channel subunit alpha)
- hiw (highwire)
- Hs3st-A (Heparan sulfate 3-O sulfotransferase-A)
- hth (homothorax)
- inaD (inactivation no afterpotential D)
- Khc-73 (Kinesin heavy chain 73)
- lap (like-AP180)
- Lar (Leukocyte-antigen-related-like)
- List (Lithium-inducible SLC6 transporter)
- Lrp4 (LDL receptor related protein 4)
- mbl (muscleblind)
- mGluR (metabotropic Glutamate Receptor)
- Mhcl (Myosin heavy chain-like)
- miple1 (midkine and pleiotrophin 1)
- Mob2 (Mob2)
- na (narrow abdomen)
- NaCP60E (Na channel protein 60E)
- Nep3 (Neprilysin 3)
- ninaB (neither inactivation nor afterpotential B)
- ninaC (neither inactivation nor afterpotential C)
- Nlg2 (Neuroligin 2)
- norpA (no receptor potential A)
- Nrx-1 (Neurexin 1)
- nSyb (neuronal Synaptobrevin)
- nwk (nervous wreck)
- oc (ocelliless)
- Octalpha2R (alpha2-adrenergic-like octopamine receptor)
- pan (pangolin)
- Pdh (Photoreceptor dehydrogenase)
- Pdp1 (PAR-domain protein 1)
- Pi4KIIIalpha (Phosphatidylinositol 4-kinase III alpha)
- Pph13 (PvuII-PstI homology 13)
- ps (pasilla)
- Pur-alpha (Purine-rich binding protein-alpha)
- Pvf3 (PDGF- and VEGF-related factor 3)
- qvr (quiver)
- Rab3 (Rab3)
- RabX4 (RabX4)
- Rbfox1 (RNA-binding Fox protein 1)
- Rbp (RIM-binding protein)
- repo (reversed polarity)
- rg (rugose)
- Rh5 (Rhodopsin 5)
- Rh7 (Rhodopsin 7)
- RhoGAP100F (Rho GTPase activating protein at 100F)
- rtp (retinophilin)
- rut (rutabaga)
- Schip1 (Schwannomin interacting protein 1)
- sdt (stardust)
- Sema1a (Semaphorin 1a)
- sgg (shaggy)
- Sh (Shaker)
- shakB (shaking B)
- Shal (Shaker cognate l)
- shi (shibire)
- side (sidestep)
- Sik2 (Salt-inducible kinase 2)
- siz (schizo)
- sky (skywalker)
- slo (slowpoke)
- Snap25 (Synaptosomal-associated protein 25kDa)
- stmA (stambha A)
- syd (sunday driver)
- Syn (Synapsin)
- Syt1 (Synaptotagmin 1)
- Syt4 (Synaptotagmin 4)
- t (tan)
- tau (tau)
- Ten-a (Tenascin accessory)
- ths (thisbe)
- tow (target of wingless)
- trpl (transient receptor potential-like)
- Tusp (tusp)
- tutl (turtle)
- unc-104 (uncoordinated-104)
- unc-13 (unc-13)
- unc79 (uncoordinated 79)
- unc80 (uncoordinated 80)
- wit (wishful thinking)

Gene set: aspartate biosynthetic process (GO:0006532)
